glutamate synthase (NADH) activity
Arabidopsis thaliana, Gene Ontology annotations

Catalysis of the reaction: 2 L-glutamate + NAD+ = 2-oxoglutarate + L-glutamine + H+ + NADH.

Identifier: GO:0016040
Parent terms: is a glutamate synthase activity
Aspect: molecular function
Evidence codes: IBA biological aspect of ancestor; IDA direct assay; IEA electronic annotation; IMP mutant phenotype

Genes annotated directly (1):
- GLT1 (NADH-dependent glutamate synthase 1): enables, IMP PMID:11844111; IDA PMID:7640525; IEA; IBA
